chloride ion binding
Escherichia coli K-12, Gene Ontology annotations

Binding to a chloride ion (Cl-).

Identifier: GO:0031404
Synonyms: chloride binding; Cl- ion binding
Parent terms: is a anion binding
Aspect: molecular function
Evidence codes: IDA direct assay

Genes annotated directly (1):
- gph (phosphoglycolate phosphatase): enables, IDA PMID:13129953
